Gene set: European bat 1 lyssavirus glycoprotein (gene: G)
Species: Homo sapiens
Database: Enrichr library Virus-Host PPI P-HIPSTer 2020
Set type: human proteins that interact, or are predicted to interact, with a virus or viral protein
Resource: http://phipster.org/

Genes (11):
YWHAE, STAT1, YWHAZ, GRB2, YWHAH, YWHAB, MSN, SFN, BRCA1, SRC, YWHAG
